Organism: Homo sapiens
Source: Gene Ontology annotations
Aspect: molecular function
Evidence codes: IDA direct assay; IEA electronic annotation; IMP mutant phenotype; ISS sequence or structural similarity

Genes annotated directly (9):
- GRIA1: enables, IEA
- GRIA2: enables, IDA PMID:20614889; IEA
- GRIA3: enables, IDA PMID:17989220; IEA
- GRIA4: enables, ISS; IEA
- GRIK1: enables, IDA PMID:8589992; IDA PMID:8730589
- GRIK2: enables, IDA PMID:14511640; IMP PMID:34375587; IDA PMID:7536611; IDA PMID:8730589; 1 more
- GRIK3: enables, IDA PMID:11124978; ISS
- GRIK5: contributes to, IDA PMID:14511640; IDA PMID:8730589
- GRIN2D: enables, IDA PMID:27616483; IEA

Further genes annotated to more specific terms (9):
GRID1, GRID2, GRIK4, GRIN1, GRIN2A, GRIN2B, GRIN2C, GRIN3A, GRIN3B

GO term: glutamate-gated receptor activity
Catalysis of the transmembrane transfer of an ion by a channel that opens when glutamate has been bound by the channel complex or one of its constituent parts.
Identifier: GO:0004970
Synonyms: ionotropic glutamate receptor activity
Parent terms: is a dicarboxylic acid transmembrane transporter activity; is a glutamate receptor activity; is a amino acid transmembrane transporter activity; is a transmitter-gated monoatomic ion channel activity
Child terms with annotated genes: AMPA glutamate receptor activity (6); NMDA glutamate receptor activity (7); kainate selective glutamate receptor activity (5); glutamate-gated calcium ion channel activity (9)
